postsynaptic cytosol
Homo sapiens, SynGO expert annotations, shown on human orthologs

Identifier: GO:0099524
Parent terms: under postsynapse

Genes annotated directly (51):
- ALDOC (aldolase, fructose-bisphosphate C): (Intact tissue, Antibody, Electron Microscopy) PMID 9570792
- BAIAP2 (BAR/IMD domain containing adaptor protein 2): (Intact tissue, Antibody, Electron Microscopy) PMID 15673667
- CALB1 (calbindin 1): (Intact tissue, Antibody, Confocal) PMID 15355314
- CALM1 (calmodulin 1): (Cultured neurons, Antibody, Electron Microscopy) PMID 22848456
- CALM2 (calmodulin 2): (Cultured neurons, Antibody, Electron Microscopy) PMID 22848456
- CALM3 (calmodulin 3): (Cultured neurons, Antibody, Electron Microscopy) PMID 22848456
- CAMK2A (calcium/calmodulin dependent protein kinase II alpha): (Cultured neurons, Antibody, Electron Microscopy) PMID 17957478
- CAMK2D (calcium/calmodulin dependent protein kinase II delta): (Intact tissue, Antibody, Confocal) PMID 29046633
- CAMK2G (calcium/calmodulin dependent protein kinase II gamma): (Cultured neurons, Antibody, Electron Microscopy) PMID 35290589
- DAG1 (dystroglycan 1): (Intact tissue, Antibody, Electron Microscopy, Confocal) PMID 9446825
- DBN1 (drebrin 1): (Intact tissue, Antibody, Electron Microscopy) PMID 17559090
- EIF4E (eukaryotic translation initiation factor 4E): (Cultured neurons, Antibody, Confocal) PMID 11756682
- EIF4EBP1 (eukaryotic translation initiation factor 4E binding protein 1): (Cultured neurons, Antibody, Confocal) PMID 11756682
- FABP5 (fatty acid binding protein 5): (Intact tissue, Genetic transformation, Antibody, Electron Microscopy) PMID 29531087
- FBXO45 (F-box protein 45): (Intact tissue, Cultured neurons, Antibody, Electron Microscopy, Confocal) PMID 19996097
- FMR1 (fragile X messenger ribonucleoprotein 1): (Intact tissue, Antibody, Electron Microscopy) PMID 9144248
- FUS (FUS DNA/RNA binding protein): (Intact tissue, Antibody, Confocal, Super resolution) PMID 34021139
- GDA (guanine deaminase): (Intact tissue, Cell-free system, Antibody, Over-expression, IP + WB/MSMS, Y2H, Electron Microscopy) PMID 10595517
- HAP1 (huntingtin associated protein 1): (Intact tissue, Antibody, Electron Microscopy) PMID 9742138
- HNRNPA2B1 (heterogeneous nuclear ribonucleoprotein A2/B1): (Cultured neurons, Antibody, Wide-field fluorescence, Western blot, Biochemical fractionation) PMID 25286195
- HOMER1 (homer scaffold protein 1): (Intact tissue, Antibody, Electron Microscopy, Biochemical fractionation) PMID 24530450
- HTT (huntingtin): (Intact tissue, Antibody, Electron Microscopy) PMID 7748555
- KIF5A (kinesin family member 5A): (Intact tissue, Cultured neurons, Antibody, RNAi / shRNA, Confocal, Western blot, Biochemical fractionation) PMID 31961321
- KIF5B (kinesin family member 5B): (Cultured neurons, Antibody, Confocal) PMID 20152113; (Intact tissue, Cultured neurons, Antibody, RNAi / shRNA, Confocal, Western blot, Biochemical fractionation) PMID 31961321
- KIF5C (kinesin family member 5C): (Intact tissue, Cultured neurons, Antibody, Electron Microscopy, Confocal) PMID 20152113
- MTOR (mechanistic target of rapamycin kinase): (Cultured neurons, Antibody, Confocal) PMID 11756682
- NCS1 (neuronal calcium sensor 1): (Intact tissue, Antibody, Microscopy) PMID 11910115
- NEDD4 (NEDD4 E3 ubiquitin protein ligase): (Cultured neurons, Over-expression, Confocal) PMID 25505317
- OGT (O-linked N-acetylglucosamine (GlcNAc) transferase): (Intact tissue, Antibody, Electron Microscopy) PMID 12618343
- PIAS1 (protein inhibitor of activated STAT 1): (Cultured neurons, Antibody, Super resolution) PMID 34459572
- PIAS3 (protein inhibitor of activated STAT 3): (Cultured neurons, Antibody, Super resolution) PMID 34459572
- PIN1 (peptidylprolyl cis/trans isomerase, NIMA-interacting 1): (Intact tissue, Cultured neurons, Antibody, Confocal, Western blot, Biochemical fractionation) PMID 28458925
- PLCB1 (phospholipase C beta 1): (Intact tissue, Antibody, Electron Microscopy, Western blot, Biochemical fractionation) PMID 18973591
- PLCB3 (phospholipase C beta 3): (Intact tissue, Antibody, Electron Microscopy, Western blot, Biochemical fractionation) PMID 17298601
- PRKCD (protein kinase C delta): (Intact tissue, Antibody, Electron Microscopy) PMID 8263228
- PRKCG (protein kinase C gamma): (Intact tissue, Antibody, Electron Microscopy) PMID 2202488
- PTEN (phosphatase and tensin homolog): (Cultured neurons, Over-expression, Confocal) PMID 26780512
- RGS4 (regulator of G protein signaling 4): (Intact tissue, Antibody, Electron Microscopy) PMID 19153107
- RIMS3 (regulating synaptic membrane exocytosis 3): (Intact tissue, Antibody, Electron Microscopy) PMID 17534942
- SENP1 (SUMO specific peptidase 1): (Cultured neurons, Antibody, Super resolution) PMID 33113832
- SENP5 (SUMO specific peptidase 5): (Intact tissue, Antibody, Electron Microscopy) PMID 29277914
- SENP6 (SUMO specific peptidase 6): (Cultured neurons, Antibody, Super resolution) PMID 33113832
- SENP7 (SUMO specific peptidase 7): (Cultured neurons, Antibody, Super resolution) PMID 33113832
- SUMO1 (small ubiquitin like modifier 1): (Cultured neurons, Antibody, Super resolution) PMID 31749687
- SUMO2 (small ubiquitin like modifier 2): (Cultured neurons, Antibody, Super resolution) PMID 31749687
- SUMO3 (small ubiquitin like modifier 3): (Cultured neurons, Antibody, Super resolution) PMID 31749687
- SYT1 (synaptotagmin 1): (Intact tissue, Cultured neurons, Antibody, Electron Microscopy, Microscopy) PMID 28686803
- TNK2 (tyrosine kinase non receptor 2): (Intact tissue, Antibody, Electron Microscopy) PMID 16052498
- UBE2I (ubiquitin conjugating enzyme E2 I): (Cultured neurons, Antibody, Super resolution) PMID 31749687
- UBE3A (ubiquitin protein ligase E3A): (Intact tissue, Antibody, Electron Microscopy) PMID 27339004
- VAMP2 (vesicle associated membrane protein 2): (Cultured neurons, Intact tissue, Antibody, Electron Microscopy, Confocal) PMID 26488171
